Organism: Saccharomyces cerevisiae S288C
Source: Saccharomyces Genome Database phenotype annotations

Genes whose perturbation gives this phenotype (39):
- AUA1 (Aua1p): null, systematic mutation set, hypersensitive to terephthalate using a chemogenomic screen where mutants met the cut off criteria i PMID:42228540
- RIM21 (Rim21p): null, systematic mutation set, hypersensitive to terephthalate using a chemogenomic screen where mutants met the cut off criteria i PMID:42228540
- HMG1 (hydroxymethylglutaryl-CoA reductase (NADPH) HMG1): null, systematic mutation set, hypersensitive to terephthalate using a chemogenomic screen where mutants met the cut off criteria i PMID:42228540
- SMM1 (tRNA-dihydrouridine(20) synthase (NAD(+))): null, systematic mutation set, hypersensitive to terephthalate using a chemogenomic screen where mutants met the cut off criteria i PMID:42228540
- HSM3 (Hsm3p): null, systematic mutation set, hypersensitive to terephthalate using a chemogenomic screen where mutants met the cut off criteria i PMID:42228540
- MFG1 (Mfg1p): null, systematic mutation set, hypersensitive to terephthalate using a chemogenomic screen where mutants met the cut off criteria i PMID:42228540
- PHO4 (phosphate-sensing transcription factor PHO4): null, classical genetics, null mutant exhibits significantly reduced growth in terephthalate using cultures grown in microplat PMID:42228540
- MTC2 (Mtc2p): null, systematic mutation set, hypersensitive to terephthalate using a chemogenomic screen where mutants met the cut off criteria i PMID:42228540
- VPS51 (Vps51p): null, systematic mutation set, hypersensitive to terephthalate using a chemogenomic screen where mutants met the cut off criteria i PMID:42228540
- CHL1 (DNA helicase): null, systematic mutation set, hypersensitive to terephthalate using a chemogenomic screen where mutants met the cut off criteria i PMID:42228540
- THR1 (homoserine kinase): null, classical genetics, null mutant of a gene encoding an enzyme that catalyzes a key checkpoint in threonine metabolism is  PMID:42228540; null, systematic mutation set, hypersensitive to terephthalate using a chemogenomic screen where mutants met the cut off criteria i PMID:42228540
- BEM1 (phosphatidylinositol-3-phosphate-binding protein BEM1): null, systematic mutation set, hypersensitive to terephthalate using a chemogenomic screen where mutants met the cut off criteria i PMID:42228540
- VRP1 (Vrp1p): null, systematic mutation set, hypersensitive to terephthalate using a chemogenomic screen where mutants met the cut off criteria i PMID:42228540
- CRZ1 (DNA-binding transcription factor CRZ1): null, systematic mutation set, hypersensitive to terephthalate using a chemogenomic screen where mutants met the cut off criteria i PMID:42228540
- PHO89 (Pho89p): null, classical genetics, null mutant exhibits significantly reduced growth in terephthalate using cultures grown in microplat PMID:42228540
- OPT2 (Opt2p): null, systematic mutation set, hypersensitive to terephthalate using a chemogenomic screen where mutants met the cut off criteria i PMID:42228540
- RAD16 (DNA repair protein RAD16): null, systematic mutation set, hypersensitive to terephthalate using a chemogenomic screen where mutants met the cut off criteria i PMID:42228540
- DAK1 (dihydroxyacetone kinase): null, systematic mutation set, hypersensitive to terephthalate using a chemogenomic screen where mutants met the cut off criteria i PMID:42228540
- DPC29 (post-initiation translation factor DPC29): null, systematic mutation set, hypersensitive to terephthalate using a chemogenomic screen where mutants met the cut off criteria i PMID:42228540
- ALD4 (aldehyde dehydrogenase (NADP(+)) ALD4): null, systematic mutation set, hypersensitive to terephthalate using a chemogenomic screen where mutants met the cut off criteria i PMID:42228540
- MLH1 (mismatch repair ATPase MLH1): null, systematic mutation set, hypersensitive to terephthalate using a chemogenomic screen where mutants met the cut off criteria i PMID:42228540
- YDR248C (gluconokinase): null, systematic mutation set, hypersensitive to terephthalate using a chemogenomic screen where mutants met the cut off criteria i PMID:42228540
- RDL1 (thiosulfate sulfurtransferase RDL1): null, systematic mutation set, hypersensitive to terephthalate using a chemogenomic screen where mutants met the cut off criteria i PMID:42228540
- YBR259W (uncharacterized protein): null, systematic mutation set, hypersensitive to terephthalate using a chemogenomic screen where mutants met the cut off criteria i PMID:42228540
- GLO1 (lactoylglutathione lyase GLO1): null, systematic mutation set, hypersensitive to terephthalate using a chemogenomic screen where mutants met the cut off criteria i PMID:42228540
- NTH2 (alpha,alpha-trehalase NTH2): null, systematic mutation set, hypersensitive to terephthalate using a chemogenomic screen where mutants met the cut off criteria i PMID:42228540
- YBR071W (uncharacterized protein): null, systematic mutation set, hypersensitive to terephthalate using a chemogenomic screen where mutants met the cut off criteria i PMID:42228540
- ECM33 (Ecm33p): null, systematic mutation set, hypersensitive to terephthalate using a chemogenomic screen where mutants met the cut off criteria i PMID:42228540
- HOM3 (aspartate kinase): null, classical genetics, null mutant of a gene encoding an enzyme that catalyzes a key checkpoint in threonine metabolism is  PMID:42228540; null, systematic mutation set, hypersensitive to terephthalate using a chemogenomic screen where mutants met the cut off criteria i PMID:42228540
- HUA1 (Hua1p): null, systematic mutation set, hypersensitive to terephthalate using a chemogenomic screen where mutants met the cut off criteria i PMID:42228540
- SMY2 (Smy2p): null, systematic mutation set, hypersensitive to terephthalate using a chemogenomic screen where mutants met the cut off criteria i PMID:42228540
- FAR3 (Far3p): null, systematic mutation set, hypersensitive to terephthalate using a chemogenomic screen where mutants met the cut off criteria i PMID:42228540
- NAM7 (ATP-dependent RNA helicase NAM7): null, systematic mutation set, hypersensitive to terephthalate using a chemogenomic screen where mutants met the cut off criteria i PMID:42228540
- ILV6 (acetolactate synthase regulatory subunit): null, systematic mutation set, hypersensitive to terephthalate using a chemogenomic screen where mutants met the cut off criteria i PMID:42228540
- HOM6 (homoserine dehydrogenase): null, classical genetics, null mutant of a gene encoding an enzyme that catalyzes a key checkpoint in threonine metabolism is  PMID:42228540; null, systematic mutation set, hypersensitive to terephthalate using a chemogenomic screen where mutants met the cut off criteria i PMID:42228540
- SHE3 (She3p): null, systematic mutation set, hypersensitive to terephthalate using a chemogenomic screen where mutants met the cut off criteria i PMID:42228540
- CNB1 (calcineurin regulatory subunit B): null, systematic mutation set, hypersensitive to terephthalate using a chemogenomic screen where mutants met the cut off criteria i PMID:42228540
- PIP2 (oleate-activated transcription factor PIP2): null, systematic mutation set, hypersensitive to terephthalate using a chemogenomic screen where mutants met the cut off criteria i PMID:42228540
- MEH1 (Meh1p): null, systematic mutation set, hypersensitive to terephthalate using a chemogenomic screen where mutants met the cut off criteria i PMID:42228540

Phenotype: resistance to chemicals: decreased (terephthalic acid)
Parent terms: is a resistance to chemicals: decreased
